# positive regulation of cardiac muscle hypertrophy in response to stress (GO:1903244)

Organism: Homo sapiens
Source: miEAA, GO Annotations indirect mature

microRNAs (33):
hsa-miR-301a-3p hsa-miR-130a-3p hsa-miR-548ac hsa-miR-6515-3p hsa-miR-130b-3p hsa-miR-4671-3p hsa-miR-7847-3p hsa-miR-589-3p hsa-miR-19b-3p hsa-miR-518a-5p hsa-miR-196a-5p hsa-miR-548h-3p hsa-miR-576-3p hsa-miR-4491 hsa-miR-877-3p hsa-miR-221-3p hsa-miR-196b-5p hsa-miR-527 hsa-miR-548d-3p hsa-miR-3666 hsa-miR-19a-3p hsa-miR-335-5p hsa-miR-5684 hsa-miR-4470 hsa-miR-548z
hsa-miR-301b-3p hsa-miR-548bb-3p hsa-miR-7159-3p hsa-miR-454-3p hsa-miR-4657 hsa-miR-4653-3p hsa-miR-4482-3p hsa-miR-4295
